Organism: Caenorhabditis elegans
Source: Gene Ontology annotations
Aspect: biological process
Evidence codes: IEA electronic annotation; IGI genetic interaction; IMP mutant phenotype

Genes annotated directly (9):
- cfz-2 (Frizzled-2): involved in, IGI with lin-17, mig-1 PMID:16516839; IGI with mig-1 PMID:16516839; IEA
- cwn-1 (Protein Wnt-1): involved in, IGI with UniProtKB:A8WV58 PMID:16516839; IGI with egl-20, lin-44 PMID:16516839; IGI with cwn-2 PMID:16516839; IEA
- cwn-2 (Protein Wnt-2): involved in, IGI with cwn-1 PMID:16516839
- egl-20 (Protein Wnt): involved in, IGI with cwn-1, lin-44 PMID:16516839
- lin-18 (Inactive tyrosine-protein kinase RYK): involved in, IGI with mig-1 PMID:16516839
- lin-44 (Abnormal cell lineage protein 44): involved in, IGI with UniProtKB:A8WV58 PMID:16516839; IGI with egl-20, cwn-1 PMID:16516839; IEA
- mig-1 (Frizzled-4): involved in, IGI with mom-5 PMID:16516839; IGI with cfz-2 PMID:16516839; IGI with cfz-2, lin-17 PMID:16516839; IGI with lin-17 PMID:16516839; 2 more
- mom-2 (Protein mom-2): involved in, IGI with UniProtKB:A8WV58 PMID:16516839
- mom-5 (Protein mom-5): involved in, IGI with mig-1 PMID:16516839; IEA

GO term: positive regulation of motor neuron migration
Any process that activates or increases the frequency, rate or extent of motor neuron migration.
Identifier: GO:1905485
Synonyms: up regulation of motor neuron migration; up-regulation of motor neuron migration; upregulation of motor neuron migration
Parent terms: is a regulation of motor neuron migration; is a positive regulation of neuron migration
Regulates: positively regulates motor neuron migration
